Organism: Homo sapiens
Source: GeneSigDB
Tissue: Kidney
Study organism: Human
Platform: Custom cDNA Array
Source paper: PMID 19808960, Table21

Genes (34):
AKR1C3, ALOX12, ALOX5, APOB, APOE, ATP1A2, CAT, COMT, FOXO1, FOXO3, GGH, GPX1, GPX2, GPX3, GPX4, GSR, GSTO1, HAO2, IL12A, IL12B, INS, INSR, LEPR, MGMT, NOS3,
NOX1, PON1, PPARA, PPARD, PPARG, PTGS2, SOD2, SOD3, TXN

Signature: Kidney_Moore09_38genes
Table 2. Lipid peroxidation gene-based global  trend  and haplowalkminimum P values for associations with
kidney cancer risk *Minimum P value of all tagging SNPs for each gene region using additive model. cFDR adjusted minimum P value of all tagging SNPs per gene using additive model. bMinimum P value for 3-SNP haplowalk sliding window analysis.
